# ML 10302

Organism: Homo sapiens
Source: DSigDB
Evidence: ChEMBL activity

Targets (2):
- CYP3A4 (cytochrome P450 family 3 subfamily A member 4): Potency 15848.9 nM
- CBX1 (chromobox 1): Potency 6.0 nM
